short stature-auditory canal atresia-mandibular hypoplasia-skeletal anomalies syndrome
Homo sapiens, GenCC gene-disease validity submissions

Identifier: MONDO:0011227

Genes (1):
- GSC (goosecoid homeobox): strong (autosomal recessive, Labcorp Genetics (formerly Invitae)) PMID:24290375; supportive (autosomal recessive, Orphanet) PMID:24290375; moderate (autosomal recessive, G2P) PMID:24290375; strong (autosomal recessive, PanelApp Australia) PMID:24290375
